Organism: Mus musculus
Source: Enrichr library ChEA 2022
Set type: target genes near binding peaks of a transcription factor in ChIP experiments
Resource: https://maayanlab.cloud/chea3/

Genes (1549):
Aanat, Aard, Abca5, Abcb7, Abcc1, Abhd11, Abi2, Abl1, Abl2, Abr, Acads, Acap2, Acbd5, Accs, Acer3, Aco1, Acrbp, Acsbg1, Acss1, Acta2, Actb, Actbl2, Actr10, Actr8, Acvr1c,
Acvr2a, Adam22, Adamts10, Adamts17, Adar, Add3, Adnp, Afap1l2, Afg2a, Agbl3, Agbl5, Agpat1, Agpat3, Agpat4, Agps, Ahdc1, Ahr, Akap1, Akap11, Akap9, Akna, Aknad1, Akr1d1, Aktip, Aldh1l2,
Alg14, Alk, Alkbh5, Alpi, Alpk3, Alx3, Amfr, Amhr2, Amigo1, Amn1, Ampd3, Amph, Angptl2, Angptl4, Ankar, Ankmy2, Ankrd11, Ankrd13b, Ankrd2, Ankrd23, Ankrd39, Ankrd44, Ankrd50, Ano3, Anxa1,
Ap1m1, Ap3b1, Ap4b1, Ap4m1, Apcdd1, Apip, Apoa1, Apoo, Aqp7, Arap2, Arf4, Arfgap2, Arfgef1, Arfgef2, Arfip1, Arhgap1, Arhgap12, Arhgap32, Arhgdia, Arhgef16, Arhgef2, Arid1b, Arid3b, Arid5b, Arl13b,
Arl2bp, Arl6, Arl5a, Arl5b, Arl6ip4, Arl8a, Armc1, Armc5, Arpc5, Arpp21, Arsb, Arsj, Asah1, Asap1, Asb4, Asb7, Asprv1, Atf3, Atf6, Atf7ip2, Atg16l2, Atg4b, Atg7, Atn1, Atoh8,
Atp2a2, Atp6v0a1, Atp6v0b, Atxn1l, Auts2, Azi2, B2m, B3gat2, B3gnt4, B3gnt5, Bach2, Bag2, Bahcc1, Bak1, Bard1, Baz2b, Bbs10, Bcap29, Bcap31, Bcar3, Bcl2l1, Bcl2l11, Bcs1l, Becn1, Bet1l,
Bid, Bin3, Bmper, Bms1, Bnip1, Bok, Bpgm, Bpi, Brap, Brd7, Bscl2, Btbd10, Btbd17, Btg1, Btg3, C1qtnf6, Cab39l, Cacna1e, Cacna1s, Cadm1, Calcrl, Camk1d, Camk2d, Capn2, Caprin1,
Casd1, Casq1, Casq2, Cbl, Cblb, Cbr3, Cbx8, Ccdc34, Ccdc81, Ccdc83, Ccdc86, Ccl2, Ccna2, Ccnd2, Ccnd3, Ccni, Ccnt2, Ccnyl1, Cct3, Cct6b, Cd27, Cd28, Cd300lg, Cd34, Cd44,
Cd55, Cd6, Cd74, Cdan1, Cdc123, Cdc20, Cdc25a, Cdc42bpb, Cdh10, Cdh18, Cdh7, Cdh8, Cdk1, Cdk13, Cdk16, Cdk5, Cdk5rap2, Cdk9, Cebpz, Cela2a, Celf5, Cenpn, Cep152, Cep63, Cerk,
Cfh, Cflar, Chd1, Chd3, Chd7, Chgb, Chmp1a, Chmp5, Chordc1, Chpf2, Chst11, Chst13, Chst2, Chsy1, Cic, Cirsr, Cited2, Cited4, Clasp1, Clcf1, Cldn12, Cldn4, Clec1a, Clk1, Clock,
Clptm1, Clptm1l, Clstn2, Cltc, Cma1, Cmpk2, Cndp2, Cnksr3, Cnn2, Cnot10, Ccr4, Cog2, Col11a1, Col12a1, Col16a1, Col1a1, Col1a2, Col20a1, Col24a1, Col3a1, Col5a1, Colec10, Commd3, Coq2, Coro2a,
Coro6, Cox18, Cox5a, Cox7a2, Cox7b2, Cpa1, Cpa6, Crb2, Crbn, Creb3, Creb3l4, Crebl2, Creld1, Crip2, Crlf3, Crls1, Crot, Cryaa, Cryba2, Csf1, Csmd3, Cspp1, Csrnp1, Csrp3, Cst3,
Cst7, Cstf1, Ctbp1, Ctbs, Ctdspl2, Cth, Ctnna2, Ctnna3, Ctnnd1, Cttnbp2nl, Cux1, Cxadr, Cxxc5, Cyb561, Cyb5r1, Cyb5rl, Ahrr, Cyp2e1, Cyth2, D2hgdh, Dact1, Dad1, Dag1, Dalrd3, Dapk3,
Daxx, Dbf4, Dbn1, Dbx2, Dcaf6, Dclk2, Dctn4, Dcun1d1, Dcun1d4, Ddb1, Ddrgk1, Ddx1, Ddx17, Ddx27, Dedd2, Dennd1c, Dennd4b, Dennd4c, Derl1, Dhrs1, Dhrs3, Dhrs7c, Dhx15, Disp2, Dkk1,
Dlat, Dll1, Dlx2, Dmpk, Dnaja2, Dnajb6, Dnajb9, Dnajc19, Dnajc30, Dnajc5, Dnajc5g, Dner, Dnm2, Dok3, Dolk, Dpp7, Dpy19l4, Dpysl2, Dsel, Dsn1, Dtnbp1, Dusp11, Dusp28, Dut, Dync1h1,
Dync1i2, Dync1li2, Dynlrb1, Dynlt3, Dyrk1b, Dyrk2, Dyrk3, E2f2, E2f5, Ebag9, Ech1, Echdc1, Echs1, Ect2, Edn1, Eef1g, Eefsec, Eeig2, Efhc1, Efna2, Efna5, Efnb2, Ehmt1, Eid2, Eif1b,
Eif2b4, Eif2b5, Eif3b, Eif3c, Eif3d, Eif3f, Eif4e, Eif5a, Elfn1, Elp3, Elp4, Emilin2, En1, Enah, Enkur, Enox1, Entpd2, Epc2, Ephb2, Ephb4, Epm2aip1, Ereg, Eri3, Erlec1, Erlin2,
Erp27, Erp44, Espnl, Esrrg, Etv6, Exd1, Exoc5, Exosc6, Ext1, F11r, F3, Fa2h, Fads3, Fam107b, Fam110c, Fam135a, Fam174a, Fam20c, Fam3b, Fam53a, Fam53c, Fam72a, Fam78b, Fancg, Farsb,
Fastkd1, Fastkd3, Fbln2, Fbp2, Fbxl14, Fbxl22, Fbxl4, Fbxo11, Fbxo24, Fbxo28, Fbxo3, Fbxo36, Fbxo6, Fbxo9, Fbxw11, Fbxw2, Fbxw7, Fbxw8, Fcf1, Fchsd2, Ferd3l, Fgf18, Fgf7, Fgf9, Fgfr1op2,
Fhit, Fibin, Fign, Fis1, Fkbp7, Flg2, Fli1, Flnc, Flrt3, Fmn1, Fmo2, Fn1, Fosl1, Foxc1, Foxd1, Foxd2, Foxj3, Fryl, Fscn1, Fsd1l, Fsip1, Fst, Fstl5, Fubp3, Fuca1,
Furin, Fzd1, Fzd2, Fzr1, Gabarapl1, Gabrb2, Gal3st4, Galc, Galns, Galnt10, Galnt5, Galnt7, Galr2, Gan, Gart, Gatad1, Gatad2a, Gatc, Gbx2, Gca, Gchfr, Gcm2, Gdap2, Rgs16, Gdf15,
Gdf6, Gdpd3, Get4, Gfod2, Gfra1, Ggct, Galt, Gigyf2, Gimap4, Gin1, Gjb4, Gkn1, Glb1l, Glcci1, Glce, Gle1, Glis2, Glrx2, Gls, Glt8d2, Glyctk, Gmeb1, Gnai3, Gnb1, Gng12,
Gng13, Gns, Gorasp2, Got2, Gp5, Gpd2, Gpn2, Gpr146, Gpr157, Gpr160, Gpr176, Gpr179, Gpr83, Gpr85, Gpr88, Gprc5d, Gpsm1, Grem2, Gria3, Grik3, Grin2b, Grk4, Grm5, Grm8, Gsk3b,
Gtf2a1, Gtf2ird1, Gtf3c5, Gtpbp6, Gtpbp8, Gulp1, Gzmk, Hadh, Hadha, Ppox, Hdac3, Hdac4, Hdac7, Hdac9, Hdgfl1, Hdhd3, Hells, Hexim1, Hgsnat, Hipk2, Hivep3, Hjurp, Hk2, Hk3, Hmcn1,
Hmga1, Hmga2, Hmgb1, Hmgb2, Hmgcll1, Hmgn3, Hmx2, Hnrnpa0, Hnrnpa2b1, Hnrnpl, Hnrnpu, Hnrnpul1, Hoxa11, Hoxa3, Hoxa7, Hoxb6, Hoxc13, Hoxc8, Hoxd9, Hp1bp3, Hs3st5, Hsd17b11, Hsd17b4, Hsd3b2, Hspa4,
Htatip2, Htr1b, Htr3b, Icam4, Id2, Idh3b, Idua, Ier2, Iffo2, Ifih1, Ifitm2, Ifitm3, Ifna5, Ifnb1, Ifne, Ift172, Ift54, Igf1, Igf2bp1, Igf2bp2, Igf2bp3, Igfbp7, Igsf10, Il10, Il17b,
Il17d, Il1r1, Il1rl2, Il2, Il20rb, Il21, Il24, Il33, Il6, Il7, Ildr1, Ildr2, Impa1, Inf2, Ing1, Inhbb, Inpp1, Insig1, Ints1, Ints12, Ints3, Intu, Ipcef1, Iqcc, Irx1,
Isl2, Ism1, Itga2b, Itga4, Itgae, Itih5, Bri3, Itpk1, Itpr3, Ivns1abp, Jag1, Jak3, Jarid2, Jazf1, Josd1, Jph2, Kbtbd12, Kbtbd7, Kcnab1, Kcne3, Kcne4, Kcng4, Kcnj14, Kcnk13, Kcnk15,
Kcnn2, Kctd14, Kctd5, Kdm4a, Kdm5a, Kdm5b, Kel, Kif13a, Kif18b, Kif1b, Kif21b, Kif2b, Kirrel3, Klc1, Klf12, Klf15, Klf3, Klf4, Klf5, Klf6, Klf7, Klhl12, Klhl20, Klhl21, Klhl9,
Krt12, Krtap4-2, Krtap9-1, Krtcap3, Lama5, Lamc1, Lancl1, Larp7, Lax1, Lbh, Lca5, Lctl, Leng1, Leng9, Lepr, Letm2, Lfng, Lgals1, Lgals3, Lgr4, Lhx2, Lifr, Lin52, Lipn, Lman2,
Lmbr1, Lmbrd1, Lmna, Lmo4, Loxl4, Lpcat2, Lrp1b, Lrp8, Lrrc1, Lrrc19, Lrrc20, Lrrcc1, Lrrfip1, Lrrfip2, Ltf, Ly96, Lynx1, Lypla1, Lyplal1, Lyrm7, Lysmd3, Lyve1, M6pr, Mab21l2, Maf,
Magi2, Magi3, Magohb, Malt1, Maml3, Mamstr, Man1a2, Map1lc3a, Map2k3, Map2k7, Map3k3, Map4k1, Map4k4, Gckr, Mapk6, Mapk8, Mapkbp1, Mars2, Mast3, Mat2b, Maz, Mbip, Mcm2, Mcm3, Mdn1,
Med13, Med7, Med8, Mef2d, Megf11, Meis2, Mepce, Metrnl, Mettl8, Mettl9, Mex3b, Mff, Mgp, Mgst3, Mical1, Mkks, Mknk1, Mllt10, Mllt11, Mlph, Mmp13, Mnd1, Mns1, Mnt, Mogat1,
Mon1a, Mppe1, Mpz, Mrc1, Mrpl1, Mrpl21, Mrpl23, Mrpl33, Mrpl44, Mrpl53, Mrps33, Msc, Pip, Msn, Msx1, Mthfd1l, Mthfr, Mtmr10, Mtmr12, Mtmr9, Mtrf1l, Mtus1, Mtx2, Muc20, Musk,
Mvd, Mxd4, Mybl2, Myh3, Myl1, Myo10, Myo1b, Myo1c, Myo1d, Myog, Myot, Myoz2, Naa15, Nab1, Nadk, Nap1l5, Napb, Nat1, Nbn, Ncapd2, Ncaph, Nck1, Nckap5, Ncor2, Ncs1,
Ndc80, Ndel1, Ndrg3, Ndst3, Ndufa13, Ndufa5, Ndufaf4, Ndufc2, Neil1, Nek7, Neurl2, Neurod2, Neurog2, Nf1, Nfia, Nfib, Nfkb1, Nfkbid, Nfkbie, Nfkbiz, Nherf1, Nipbl, Nit1, Nkain3, Nkain4,
Nkx1-2, Nkx2-6, Nme2, Nos1, Nos1ap, Npas2, Npdc1, Nphp4, Nptn, Nptx2, Nr4a2, Nras, Nrbp2, Nrg3, Nrn1, Nrp2, Nsfl1c, Nsl1, Nt5m, Ntf3, Ntng1, Nucleolin, Nudt16, Nudt5, Nudt9,
Nuf2, Numa1, Nup107, Nup153, Nup214, Nvl, Nynrin, Ocln, Ogdh, Ogfod2, Oit3, Olfm3, Olfml2a, Opa3, Osbpl11, Osr2, Otud1, Otud4, Otud7b, Oxct1, P2ry6, P4ha3, Pacrgl, Pacsin3, Pafah1b2,
Paics, Pak4, Palmd, Pappa, Paqr7, Paqr8, Pard3, Pard3b, Parm1, Parp11, Patl1, Patz1, Pax2, Pax6, Pbxip1, Pcdh10, Pcdh18, Pcid2, Pcif1, Pclo, Pcnp, Pcnt, Pdcd2, Pdcd6ip, Pdcl3,
Pde1b, Pde1c, Pde2a, Pde5a, Pde6b, Pdgfc, Pdgfd, Pdgfrb, Pdha2, Pdlim2, Pdlim5, Pdp2, Pdrg1, Pdss1, Pdss2, Pef1, Peg10, Per1, Pex10, Pex6, Pfkp, Pglyrp3, Pgm2, Pgpep1l, Phf3,
Phgr1, Phlda3, Phyhd1, Pias1, Picalm, Pigc, Pigm, Pign, Pih1d1, Pik3c2b, Pik3r3, Pkd2l1, Pkdcc, Pkhd1, Pak1, Pla2g15, Pla2g2d, Pla2r1, Plagl1, Plcb2, Plcb3, Plcb4, Plcxd2, Plekha2, Plekha7,
Plekha8, Plekhh2, Plin2, Plk2, Plk3, Plscr1, Plscr2, Plxnb2, Pmfbp1, Pml, Pogz, Polr2l, Pomgnt1, Pon2, Postn, Pou6f2, Ppargc1a, Ppef2, Ppm1d, Ppp1r12b, Ppp1r3b, Ppp1r9b, Ppp2ca, Ppp5c, Ppwd1,
Prdm10, Prdm16, Prdx1, Preb, Prg4, Pkd1, Prodh, Prpf18, Prpf38a, Prpf38b, Prpf4, Prpf40a, Prr11, Prr15, Prrx1, Prss23, Psip1, Psma1, Psmg4, Ptbp1, Ptch1, Ptch2, Ptges2, Ptges3, Ptgfr,
Pth2, Pth2r, Ptk2, Ptms, Ptp4a1, Ptp4a2, Ptp4a3, Ptpn2, Ptpn21, Pxdn, Pmp22, Pxn, Pygb, Qtrt1, Rab11fip5, Rab20, Rab3d, Rabep1, Rabl2, Rad18, Rad21, Rad23b, Rad51ap2, Ranbp9, Rap1gds1,
Rap2a, Rapgef3, Rapgef4, Rarb, Rarg, Rasgef1b, Rasl11b, Rassf3, Rassf7, Rbbp5, Rbks, Rbm26, Rbm45, Rbms3, Rbpms, Rcn1, Rcn2, Reep3, Rell1, Rem2, Rfwd3, Rfx1, Rgs3, Rgs8, Rhob,
Rhobtb3, Rhof, Rhou, Ribc2, Rictor, Rassf4, Rin2, Riok2, Rnase13, Rnaseh2a, Rnaseh2b, Rnd3, Rnf146, Rnf187, Rnf20, Rnf207, Rnf25, Rock1, Rpe65, Rpgr, Rpl13a, Rpl23a, Rpl29, Rpl31, Rpl36al, Rpl41,
Rpl5, Rpl7, Rpp38, Rprm, Rps16, Rps19, Rps9, Rrad, Rras, Rrbp1, Rsrc1, Rsu1, Rtn4, Runx1, Runx1t1, Rxfp2, Rxfp3, S1pr1, S1pr2, Sack1b, Sack1h, Safb2, Sall3, Samd14, Samd5,
Samd7, Samhd1, Sardh, Scel, Scfd2, Scg2, Scrn3, Scrt2, Scyl3, Sdc4, Sdccag8, Sec16b, Sec31a, Secisbp2l, Sema3a, Sema3d, Sema4b, Sema4c, Sema6d, Sema7a, Senp7, Sephs1, Serp2, Serpinb8, Serpinb9,
Serpinc1, Serpinh1, Sertad4, Sf3a1, Sf3b3, Sf3b4, Sfi1, Sfmbt2, Sft2d2, Sfxn3, Sfxn5, Sh2b3, Sh3bgrl3, Sh3glb1, Shb, Shc1, Shc3, Shc4, Siah2, Sin3a, Sirpa, Six2, Slamf8, Slbp, Slc16a1,
Slc17a6, Dda1, Slc19a2, Slc1a4, Slc20a1, Slc25a14, Slc25a22, Slc25a25, Slc25a33, Slc25a34, Slc25a37, Slc25a42, Slc27a3, Slc28a1, Slc29a2, Slc29a3, Slc30a7, Slc31a2, Slc33a1, Slc34a1, Slc35a5, Slc35b4, Slc35d2, Slc35e1, Slc35f5, Slc39a11,
Slc39a13, Slc40a1, Slc43a3, Slc44a5, Slc46a2, Slc4a10, Slc6a6, Slc6a9, Slc7a11, Slc8a2, Slc8a3, Slc9a8, Slco4a1, Slit2, Slit3, Slurp1, Smad7, Smarcd1, Smarcd3, Smc4, Smc6, Smg7, Smoc2, Snap23, Sncaip,
Snrnp200, Snrpd1, Snta1, Snx16, Snx22, Soat1, Acat2, Sobp, Socs2, Sorcs3, Xdh, Sox14, Sox18, Sox7, Sparcl1, Spef1, Spen, Spesp1, Spg7, Spred1, Spsb2, Spty2d1, Srd5a2, Srd5a3, Srgap1,
Sri, Srpk1, Srrt, Ssbp1, Ssbp3, Ssh1, Ssh2, St18, St3gal1, St3gal4, St6galnac4, St7, Stag1, Stam, Stard3, Stat1, Stat6, Stau1, Steap3, Stil, Stim2, Stk11ip, Stk17b, Stk25, Stk3,
Stom, Strada, Stx16, Stx18, Stx3, Stx6, Sulf2, Sumo2, Supt16, Supt7l, Supv3l1, Sv2a, Sync, Tab2, Taf10, Taf13, Taf3, Tanc1, Tasp1, Tbc1d17, Tbc1d22b, Tbc1d9, Tbcc, Tbl2, Tbx15,
Tbx18, Tcerg1l, Tcf7l1, Tcp11l2, Tctn3, Tdrd3, Tectb, Tef, Tet3, Tex13a, Tg, Tgfbrap1, Tgif1, Tgif2, Thap6, Thbs1, Thsd7a, Tiam2, Tifa, Tigd5, Timm22, Tinagl1, Tjap1, Tlcd1, Tle3,
Tlk1, Tm4sf4, Tmbim1, Tmbim6, Tmc5, Tmeff2, Tmem102, Tmem126b, Tmem129, Tmem14a, Tmem150a, Tmem160, Tmem163, Tmem165, Tmem176b, Tmem196, Tmem202, Tmem278, Tmem43, Tmem44, Tmem65, Tmem69, Tmem97, Tmsb4x, Tmx1,
Tnfaip6, Tnfrsf1b, Tnfsf18, Tnfsf9, Tnrc18, Tnrc6b, Tomm20, Tomm34, Tomm40, Tomm40l, Tomm6, Tor1aip1, Tox3, Tpi1, Tpm1, Traf3, Traf5, Trap1, Trhr, Trib2, Trim11, Trim28, Trim6, Trim66, Trim68,
Trim69, Trip4, Trit1, Trmt11, Trmt61a, Trnau1ap, Trpc4ap, Trpm5, Trpm8, Trub2, Tsc1, Tsc22d1, Tsc22d2, Tsku, Tspan4, Tssk6, Ttbk2, Ttk, Ttc12, Ttc33, Ttc4, Ttf2, Ttll3, Ttll6, Tubb6, Twf2,
Txlna, Txndc5, U2af2, Uba5, Uba6, Ube2f, Ube2k, Ube2q1, Ube2t, Ube3a, Ube4b, Ubp1, Ucp2, Ufsp1, Ugt1a1, Ugt1a10, Ugt2a3, Upb1, Uqcrc2, Uqcrh, Uros, Ushbp1, Usp12, Usp24, Usp3,
Usp32, Uspl1, Utp23, Utp3, Uxs1, Vamp2, Vamp5, Vamp8, Vash2, Vcl, Vgll4, Vhl, Vill, Vim, Vps13b, Vps18, Vps37b, Vps4b, Wasl, Wdfy1, Wdfy2, Wdr1, Wdr4, Wdr54, Wdr62,
Wdsub1, Wls, Wnk1, Wnt11, Wnt2, Wnt7b, Wrnip1, Wsb2, Wwc1, Wwc2, Wwox, Xirp2, Yap1, Yif1b, Yipf2, Ypel5, Ythdf3, Ywhab, Ywhah, Yy1, Zbtb11, Zbtb34, Zbtb37, Zbtb40, Zbtb44,
Zbtb7c, Zc3hc1, Zcchc14, Zcchc9, Zdhhc12, Zdhhc13, Zdhhc14, Zdhhc21, Zfand3, Zfat, Zfp37, Zfp64, Zg16, Zhx1, Zmym6, Zmynd12, Zmynd8, Zpbp2, Zscan29, Zswim3, Zswim5

Set: NFI 21473784 ChIP-Seq ESCs Mouse
Study: PMID:21473784
